# utilization of iron source: absent (ferritin)

Organism: Candida albicans SC5314
Source: Candida Genome Database phenotype annotations

Genes whose perturbation gives this phenotype (2):
- CCC2 (Cu(2+)-transporting P-type ATPase): null, homozygous diploid, classical genetics PMID:19023418
- FTR1 (high-affinity iron permease): null, homozygous diploid, classical genetics PMID:19023418

Parent terms: is a utilization of iron source: absent
